intrapancreatic duct
Danio rerio, Alliance of Genome Resources curated wild-type expression

Digestive duct within the pancreas.  The pancreatic duct carries inactive digestive enzymes to the intestine.

Identifier: ZFA:0005748
Parent terms: is a anatomical entity; is a digestive system duct; part of pancreas; part of pancreatic duct
Aspect: zebrafish anatomy

Genes expressed here (1):
- anxa4 (annexin A4): (Larval:Protruding-mouth, RNA in situ) PMID:25176043
